GO term: pyridoxamine phosphate oxidase activity
Species: Gallus gallus
Database: Gene Ontology annotations
Description: Catalysis of the reaction: pyridoxamine 5'-phosphate + H2O + O2 = pyridoxal 5'-phosphate + NH4+ + H2O2. This activity can also oxidize pyridoxine 5'-phosphate to pyridoxal 5'-phosphate + H2O2.
Identifier: GO:0004733
Parent terms: is a oxidoreductase activity, acting on the CH-NH2 group of donors, oxygen as acceptor
Aspect: molecular function
Evidence codes: IBA biological aspect of ancestor; IEA electronic annotation

Genes annotated directly (1):
- PNPO (pyridoxamine 5'-phosphate oxidase): enables, IEA; IBA
